Organism: Gallus gallus
Source: Gene Ontology annotations
Aspect: cellular component
Evidence codes: IEA electronic annotation

Genes annotated directly: located in, IEA (9):
ASPM, BORA, CNTRL, FBXO5, HSPA2, MAPK15, RSPH1, SIRT2, SKA3

Further genes annotated to more specific terms (2):
- INCENP (inner centromere protein)
- INCENPL (inner centromere protein antigens 135/155kDa-like)

GO term: meiotic spindle
A spindle that forms as part of meiosis. Several proteins, such as budding yeast Spo21p, fission yeast Spo2 and Spo13, and C. elegans mei-1, localize specifically to the meiotic spindle and are absent from the mitotic spindle.
Identifier: GO:0072687
Parent terms: is a spindle
Child terms with annotated genes: meiotic spindle pole (1); meiotic spindle midzone (2)
